SLC38A3
Homo sapiens, miEAA, NPInter mature

microRNAs (4):
- hsa-miR-1255a
- hsa-miR-1255b-5p
- hsa-miR-125a-3p
- hsa-miR-589-3p
